Disease: tumoral calcinosis, hyperphosphatemic, familial, 2
Species: Homo sapiens
Database: GenCC gene-disease validity submissions
Identifier: MONDO:0060714

Genes (1):
- FGF23 (fibroblast growth factor 23): moderate (autosomal recessive, Ambry Genetics); strong (autosomal recessive, Genomics England PanelApp) PMID:15590700; strong (autosomal recessive, Labcorp Genetics (formerly Invitae)) PMID:12130585 PMID:14966565
